Phenotype: decreased interleukin-5 secretion
Species: Mus musculus
Database: Mouse Genome Informatics, Mammalian Phenotype annotations of single-gene genotypes
Description: reduction in the production or release of a cytokine that promotes differentiation and activation of eosinophils; it also triggers activated B-cells to differentiate into immunoglobulin-secreting cells
Identifier: MP:0008703
Synonyms: decreased B-cell growth factor-II secretion; decreased BCGF-II secretion; decreased eosinophil differentiation factor secretion; decreased IL-5 secretion; decreased IL5 secretion; decreased T-cell replacing factor secretion
Parent terms: is a abnormal interleukin-5 secretion

Genes whose perturbation gives this phenotype (24):
- Bhlhe41 (basic helix-loop-helix family, member e41): Bhlhe41<tm1.2Cdon>/Bhlhe41<tm1.2Cdon> PMID:19881507
- Ccl2 (C-C motif chemokine ligand 2): Ccl2<tm1Rol>/Ccl2<tm1Rol> PMID:9463410
- Ccr4 (C-C motif chemokine receptor 4): Ccr4<tm1Pwr>/Ccr4<tm1Pwr> PMID:12154006
- Ccr6 (C-C motif chemokine receptor 6): Ccr6<tm1Lira>/Ccr6<tm1Lira> PMID:11514610
- Ccrl2 (C-C motif chemokine receptor-like 2): Ccrl2<tm1Ssoz>/Ccrl2<tm1Ssoz> PMID:20606167
- Fpr2 (formyl peptide receptor 2): Fpr2<tm1.2Jimw>/Fpr2<tm1.2Jimw> PMID:20200280
- Hrh1 (histamine receptor H1): Hrh1<tm1Wtn>/Hrh1<tm1Wtn> PMID:16680192
- Icos (inducible T cell co-stimulator): Icos<tm1Dgry>/Icos<tm1Dgry> PMID:17549732
- Il13 (interleukin 13): Il13<tm1Anjm>/Il13<tm1Anjm> PMID:11070175; Il13<tm1.1Anjm>/Il13<tm1.1Anjm> PMID:9768762; Il13<tm2Anjm>/Il13<tm2Anjm> PMID:9768762; 2 more
- Il17rb (interleukin 17 receptor B): Il17rb<tm1Bud>/Il17rb<tm1Bud> PMID:18768888; Il17rb<tm1Lex>/Il17rb<tm1Lex> PMID:20231694; Il17rb<tm1Tgi>/Il17rb<tm1Tgi> PMID:22346732
- Il1rl1 (interleukin 1 receptor-like 1): Il1rl1<tm1Anjm>/Il1rl1<tm1Anjm> PMID:10727469; Il1rl1<tm1Brl>/Il1rl1<tm1Brl> PMID:10940882
- Il25 (interleukin 25): Il25<tm1Anjm>/Il25<tm1Anjm> PMID:16606668; Il25<tm1.1Cdon>/Il25<tm1.1Cdon> PMID:20154671
- Il4 (interleukin 4): Il4<tm2Nnt>/Il4<tm2Nnt> PMID:17182558; Il4<tm1Nnt>/Il4<tm1Nnt> PMID:8906833; Il4<tm1Kopf>/Il4<tm1Kopf> PMID:8384701; 2 more
- Il4ra (interleukin 4 receptor, alpha): Il4ra<tm1Sz>/Il4ra<tm1Sz> PMID:9380721
- Il5 (interleukin 5): Il5<tm1Ktk>/Il5<tm1Ktk> PMID:22174445; Il5<tm1Ktk>/Il5<+> PMID:22174445
- Nfatc2ip (nuclear factor of activated T cells, cytoplasmic, calcineurin dependent 2 interacting protein): Nfatc2ip<tm1.1Glm>/Nfatc2ip<tm1.1Glm> PMID:20133688
- Prkcq (protein kinase C, theta): Prkcq<tm1Litt>/Prkcq<tm1Litt> PMID:15528385
- Rad50 (RAD50 double strand break repair protein): Rad50<tm1Flv>/Rad50<tm1Flv> PMID:15608641; Rad50<tm4.1Flv>/Rad50<tm4.1Flv> PMID:23569250; Rad50<tm3.1Flv>/Rad50<tm3.1Flv> PMID:23569250; 1 more
- Retnla (resistin like alpha): Retnla<tm1Mer>/Retnla<tm1Mer> PMID:19201890
- Rnf128 (ring finger protein 128): Rnf128<tm1Cdon>/Rnf128<tm1Cdon> PMID:20493730
- Rsad2 (radical S-adenosyl methionine domain containing 2): Rsad2<tm1Kchc>/Rsad2<tm1Kchc> PMID:19047684
- Stat6 (signal transducer and activator of transcription 6): Stat6<tm1Gru>/Stat6<tm1Gru> PMID:8624821
- Tcra-J (T cell receptor alpha, joining region): Tcra-J<tm1Tgi>/Tcra-J<tm1Tgi> PMID:22346732
- Tnfsf11 (tumor necrosis factor (ligand) superfamily, member 11): Tnfsf11<tm1Pngr>/Tnfsf11<tm1Pngr> PMID:9950424
